Organism: Homo sapiens
Source: Enrichr library Human Phenotype Ontology
Set type: genes associated with a phenotype
Resource: http://www.human-phenotype-ontology.org/

Genes (9):
CFC1 CHD7 GATA6 GDF1 NKX2-5 NKX2-6 SEMA3E TBX1 WASHC5

Gene list: Double outlet right ventricle (HP:0001719)
